# HCC1954_BREAST

Organism: Homo sapiens
Source: Harmonizome dataset CCLE Cell Line Proteomics
Set type: cell line
Association: gene-cell line associations by differential expression of genes across cell lines
Measurement: protein expression by mass spectrometry

Breast Ductal Carcinoma In Situ cell line (Cancer Cell Line Encyclopedia)

Genes (301):
SMAD4, MAFK, RALGAPA1, MISO1, EVI2B, TM7SF3, RAB5IF, TAB3, IQSEC2, SLC39A14, MBD2, ATPAF1, POLR1D, UPRT, ZNF143, POLR3D, BACC1, PCLAF, MICOS13, NCOA7, ICA1, HLA-DRB3, MYH10, ALMS1, AFG2B,
KRAS, FLVCR1, PWWP2A, MOCS2, PSEN1, COA1, NCK1, FOXA1, NR3C2, PKD2, PHIP, PDP1, R3HDM2, APOE, VAMP5, DNTTIP1, SLC38A2, NOL9, SPTAN1, YJU2B, CT45A5, YWHAB, RPS9, POC5, VAMP2,
DBT, AIMP1, GMEB2, CAPRIN1, CENPN, ITIH3, GATAD2A, SLC25A5, ANGEL2, TMEM167A, TRERF1, CPT1C, EAPP, NCLN, DCLK1, SACK1F, MSL2, RPL18, LRRC8D, NUP88, EDEM1, TRIM44, SERPINB8, POLR2I, LRP6,
SLC15A4, DOCK8, MFSD1, ITGAV, PLP2, IRF2BP2, POLR2M, PIMREG, NUP93, SUPT5H, RERE, DENND3, IFT81, TRIM9, CENPP, TRMT2B, TMX1, TTC5, WASHC2C, DDX3Y, TNFSF13B, HMGB1, CNN3, RHOJ, TIA1,
SLC29A3, DPYSL3, PTRH1, PPP2R5B, AIFM1, ZNF654, VAT1L, TBC1D20, CENPV, P3H4, ZMIZ1, ARLN, COX17, RRP9, RAB33A, CLIP1, COP1, VPS37C, RACK1, ZKSCAN4, PICK1, NME1, BROX, RFC5, HKDC1,
CCNC, IK, ZNF48, ITGA2, GEMIN8, RBPMS2, RHBDF1, PLXNA2, SGO2, TSFM, AEBP2, KHDC4, GART, EHBP1L1, CDPF1, KRT82, PSMB2, USP14, USF1, UBN1, TBC1D9, USP22, TNIP1, RFXAP, MYG1,
NEO1, CLU, OBSL1, DUSP4, IGF2BP2, RTL8C, NCBP2, SH2B1, DST, NADK, AAMP, CTDSP1, FBXO6, HK2, SCD, EMC8, USP10, DCUN1D4, KIF7, PSPC1, ZC3H3, ATP6V1D, REPIN1, SUGP2, CAST,
PRPF4, CUL7, PRDX6, TMT1A, PRG2, ETV6, EIF2AK2, GALNT7, LRMDA, SLC37A4, CHD3, GLRX3, GGA1, COQ7, POLR3G, GDE1, BAZ2B, INTS13, RNF167, CRTC2, CCNA2, SNRNP27, BAG1, PLIN3, PRPF3,
TCOF1, SNAPIN, PCYOX1, STX17, THNSL1, DGAT1, LIN7A, RFLNB, POLA2, IKZF1, LIG4, EMSY, TSR2, HPS6, ELMO1, NAA15, MYL9, WDR89, WDR76, UNC93B1, TPM1, SDK1, GLUD2, CUX1, ACSS1,
CDK4, C4A, SGF29, NUCB2, RPP14, ERCC4, ANAPC16, SREK1, ZNHIT3, C2CD5, CCDC25, MSH2, RPSA, RPL26, PRR12, SNX19, TBL1X, COMT, MZT1, NDUFS2, TCEAL4, TNIP2, CMC4, PLEKHA5, PARK7,
UBE2M, TTC12, DDX23, MTX1, UBE2L6, THEM6, C19orf53, PUS7L, CARD8, ATP6V1E1, SNRNP70, VPS35, SLC35C1, TWNK, ATXN7L3, ESS2, SLC25A11, SGCD, TRRAP, PDCD5, AP3S2, CDKAL1, BSCL2, VRK1, NME3,
F2R, DHX34, SKI, GAS2L1, PRICKLE4, PSAT1, GTPBP4, TRIO, PTMA, TCP11L1, C19orf33, TK1, ARAP3, NCAPG2, IVNS1ABP, RALGPS2, TYMP, SLC12A4, ZNHIT6, TIMM21, PLEKHO2, LSM7, RMI2, NLN, TMEM63B,
ILK

Link: https://depmap.org/portal/cell_line/HCC1954_BREAST
